# S-methyltransferase activity

Organism: Rattus norvegicus
Source: Gene Ontology annotations
Aspect: molecular function
Evidence codes: IDA direct assay

Catalysis of the transfer of a methyl group to the sulfur atom of an acceptor molecule.

Genes annotated directly (1):
- Pcmt1 (protein-L-isoaspartate (D-aspartate) O-methyltransferase 1): enables, IDA PMID:1886138

Further genes annotated to more specific terms (10):
- Bhmt (betaine-homocysteine S-methyltransferase)
- Bhmt2 (betaine-homocysteine S-methyltransferase 2)
- Dnmt3a (DNA methyltransferase 3 alpha)
- Inmt (indolethylamine N-methyltransferase)
- Kmt2a (lysine methyltransferase 2A)
- Mgmt (O-6-methylguanine-DNA methyltransferase)
- Mtr (5-methyltetrahydrofolate-homocysteine methyltransferase)
- Tmt1a (thiol methyltransferase 1A)
- Tmt1b (thiol methyltransferase 1B)
- Tpmt (thiopurine S-methyltransferase)

Identifier: GO:0008172
Parent terms: is a methyltransferase activity
Child terms with annotated genes: methylated-DNA-[protein]-cysteine S-methyltransferase activity (1); thioether S-methyltransferase activity (1); thiopurine S-methyltransferase activity (1); methionine synthase activity (1); thiol S-methyltransferase activity (2); betaine-homocysteine S-methyltransferase activity (1); S-methylmethionine-homocysteine S-methyltransferase activity (1); protein-cysteine methyltransferase activity (2)
